# hypodermis (part 4 of 4)

Organism: Caenorhabditis elegans
Source: Alliance of Genome Resources curated wild-type expression
Further genes annotated only to more specific terms: 529

Epidermal layer.

Genes expressed here, continued:
- nhr-178: (Nematoda Life Stage, in situ reporter) PMID:20461074
- inx-3: (Nematoda Life Stage, immunohistochemistry) PMID:12679112
- mfsd-10: (Nematoda Life Stage, in situ reporter) PMID:15338614
- nhr-67: (Nematoda Life Stage, in situ reporter) PMID:19641012
- Y69A2AR.18: (Nematoda Life Stage, in situ reporter) PMID:15338614
- cel-1: (Nematoda Life Stage, in situ reporter) PMID:15338614
- catp-7: (Nematoda Life Stage, expression assay) PMID:29547664
- clc-2: (Nematoda Life Stage, immunohistochemistry) PMID:12814550
- prmt-1: (Nematoda Life Stage, in situ reporter) PMID:15338614; (Nematoda Life Stage, in situ reporter) PMID:21611156
- mlt-2: (adult Ce, expression assay) PMID:27799278; (fully-elongated embryo Ce, expression assay) PMID:27799278; 1 more
- daf-19: (Nematoda Life Stage, in situ reporter) PMID:10882127
- dmd-9: (Nematoda Life Stage, in situ reporter) PMID:17244357
- egl-15: (Nematoda Life Stage, immunohistochemistry) PMID:15115754; (Nematoda Life Stage, immunohistochemistry) PMID:18455716; 2 more
- cest-24: (Nematoda Life Stage, in situ reporter) PMID:15028283
- apb-3: (Nematoda Life Stage, in situ reporter) PMID:15338614
- vab-10 (Calponin-homology (CH) domain-containing protein;GAR domain-containing protein;Microtubule-actin cross-linking factor 1;Nesprin-1;Spectrin beta chain): (Nematoda Life Stage, in situ reporter) PMID:21831923; (Nematoda Life Stage, immunohistochemistry) PMID:21831923; 1 more
- eri-6: (Nematoda Life Stage, in situ reporter) PMID:18784652
- phm-2: (Nematoda Life Stage, in situ reporter) PMID:30965033
- sta-2: (Nematoda Life Stage, in situ reporter) PMID:21575913
- ogdh-1: (Nematoda Life Stage, in situ reporter) PMID:15338614
- spc-1: (Nematoda Life Stage, immunohistochemistry) PMID:11994313
- blmp-1: (Nematoda Life Stage, in situ reporter) PMID:24613396; (Nematoda Life Stage, in situ reporter) PMID:21177963; 2 more
- unc-50: (Nematoda Life Stage, in situ reporter) PMID:17853888
- cth-2: (Nematoda Life Stage, in situ reporter) PMID:21611156; (Nematoda Life Stage, in situ reporter) PMID:15338614
- snr-1: (Nematoda Life Stage, in situ reporter) PMID:15338614
- aho-3: (Nematoda Life Stage, in situ reporter) PMID:22512337
- strm-1: (Nematoda Life Stage, in situ reporter) PMID:19531354
- pld-1 (Phospholipase): (Nematoda Life Stage, in situ reporter) PMID:15338614
- mask-1: (Nematoda Life Stage, in situ reporter) PMID:15338614
- clp-6 (Calpain catalytic domain-containing protein): (Nematoda Life Stage, in situ reporter) PMID:22479198
- drag-1: (Nematoda Life Stage, in situ reporter) PMID:20534671
- unc-42 (Homeobox protein unc-42): (Nematoda Life Stage, immunohistochemistry) PMID:10207148
- acn-1: (Nematoda Life Stage, in situ reporter) PMID:16122351
- ulp-2: (enclosing embryo Ce, in situ reporter) PMID:26412237; (gastrulating embryo Ce, in situ reporter) PMID:26412237; 3 more
- lpr-3: (fully-elongated embryo Ce, in situ reporter) PMID:28842397; (larva Ce, in situ reporter) PMID:28842397; 2 more
- gst-7: (Nematoda Life Stage, in situ reporter) PMID:17989133
- pdi-2: (Nematoda Life Stage, immunohistochemistry) PMID:12036960; (Nematoda Life Stage, in situ reporter) PMID:12036960
- soc-2: (Nematoda Life Stage, in situ reporter) PMID:15338614
- atf-8: (Nematoda Life Stage, in situ reporter) PMID:15338614; (Nematoda Life Stage, in situ reporter) PMID:17244357
- pes-9: (Nematoda Life Stage, in situ reporter) PMID:8364222
- eef-1A.1: (Nematoda Life Stage, in situ reporter) PMID:26430702
- mlt-4 (ANK_REP_REGION domain-containing protein): (fully-elongated embryo Ce, expression assay) PMID:27799278; (adult Ce, expression assay) PMID:27799278; 1 more
- sre-29: (Nematoda Life Stage, in situ reporter) PMID:15338614
- grd-14 (GRounDhog (hedgehog-like family)): (Nematoda Life Stage, in situ reporter) PMID:17076889; (Nematoda Life Stage, in situ reporter) PMID:15338614
- pxmp-4: (Nematoda Life Stage, in situ reporter) PMID:15338614
- unc-44: (enclosing embryo Ce, expression assay) PMID:28087624
- W01G7.4: (Nematoda Life Stage, in situ reporter) PMID:11997343
- ifc-1: (Nematoda Life Stage, immunohistochemistry) PMID:15540462
- sec-10: (Nematoda Life Stage, in situ reporter) PMID:25301900
- smf-3: (Nematoda Life Stage, in situ reporter) PMID:19785996
- Y32H12A.8: (Nematoda Life Stage, in situ reporter) PMID:15338614
- glt-1: (Nematoda Life Stage, in situ reporter) PMID:17681948
- cox-6A: (Nematoda Life Stage, in situ reporter) PMID:15338614
- lon-1: (Nematoda Life Stage, in situ reporter) PMID:12051826; (Nematoda Life Stage, in situ reporter) PMID:11867534
- ech-4: (adult Ce, in situ reporter) PMID:21539519
- cfim-1: (Nematoda Life Stage, in situ reporter) PMID:15338614
- nra-4: (Nematoda Life Stage, in situ reporter) PMID:15338614; (Nematoda Life Stage, in situ reporter) PMID:19609303
- aly-2: (L2 larva Ce, in situ reporter) PMID:22901814
- lon-2: (Nematoda Life Stage, in situ reporter) PMID:25614236
- nhr-49: (embryo Ce, in situ reporter) PMID:25474470; (Nematoda Life Stage, expression assay) PMID:34237064; 2 more
- nipi-3: (Nematoda Life Stage, in situ reporter) PMID:18394898; (Nematoda Life Stage, expression assay) PMID:27927209
- vps-33.1 (Vacuolar protein sorting-associated protein 33A): (Nematoda Life Stage, in situ reporter) PMID:27558849
- inx-13: (Nematoda Life Stage, immunohistochemistry) PMID:12064609
- ztf-18 (C2H2-type domain-containing protein): (Nematoda Life Stage, in situ reporter) PMID:11997343
- C04F5.8: (Nematoda Life Stage, in situ reporter) PMID:11997343
- bcl-11: (Nematoda Life Stage, in situ reporter) PMID:23586691
- ndub-5: (Nematoda Life Stage, in situ reporter) PMID:11997343
- gsp-1: (Nematoda Life Stage, in situ reporter) PMID:15338614
- mak-1: (Nematoda Life Stage, in situ reporter) PMID:25851606; (Nematoda Life Stage, in situ reporter) PMID:15338614
- rap-1: (Nematoda Life Stage, in situ reporter) PMID:15338614
- eppl-1: (Nematoda Life Stage, in situ reporter) PMID:29301909
- icd-1: (Nematoda Life Stage, immunohistochemistry) PMID:12944970
- rpl-10L: (Nematoda Life Stage, in situ reporter) PMID:15338614; (Nematoda Life Stage, in situ reporter) PMID:11997343
- ifb-1: (Nematoda Life Stage, in situ reporter) PMID:14529618; (Nematoda Life Stage, in situ reporter) PMID:15338614
- ins-1: (Nematoda Life Stage, in situ reporter) PMID:17079685
- pud-1.1 (Up-regulated in Daf-2 domain-containing protein): (Nematoda Life Stage, in situ reporter) PMID:23799143
- rhy-1: (Nematoda Life Stage, in situ reporter) PMID:16980385
- swsn-4 (SWI/SNF chromatin remodeling complex core catalytic subunit swsn-4): (Nematoda Life Stage, in situ reporter) PMID:15338614
- hda-1: (Nematoda Life Stage, in situ reporter) PMID:23797102; (Nematoda Life Stage, in situ reporter) PMID:15338614
- pas-5: (Nematoda Life Stage, in situ reporter) PMID:21930893
- pfk-1.1: (Nematoda Life Stage, in situ reporter) PMID:11997343
- dhs-23: (Nematoda Life Stage, in situ reporter) PMID:15338614
- K07F5.16: (Nematoda Life Stage, in situ reporter) PMID:24098140
- wdr-23: (Nematoda Life Stage, in situ reporter) PMID:19273594; (Nematoda Life Stage, in situ reporter) PMID:15338614; 1 more
- dre-1: (Nematoda Life Stage, in situ reporter) PMID:24613396; (Nematoda Life Stage, in situ reporter) PMID:17336909; 2 more
- apm-3: (Nematoda Life Stage, in situ reporter) PMID:15338614
- bus-18: (Nematoda Life Stage, in situ reporter) PMID:19035336
- elc-1: (Nematoda Life Stage, in situ reporter) PMID:26361075
- Y53C12B.1: (Nematoda Life Stage, in situ reporter) PMID:15338614
- ceh-13: (Nematoda Life Stage, in situ reporter) PMID:18981268; (Nematoda Life Stage, immunohistochemistry) PMID:10068646; 1 more
- dpy-7: (Nematoda Life Stage, immunohistochemistry) PMID:12036960; (Nematoda Life Stage, immunohistochemistry) PMID:12686594
- gly-13: (Nematoda Life Stage, in situ reporter) PMID:9867843
- emb-9: (Nematoda Life Stage, expression assay) PMID:32550405
- coq-8: (Nematoda Life Stage, in situ reporter) PMID:16412698
- paa-1: (Nematoda Life Stage, in situ reporter) PMID:15338614
- hpx-2 (Heme peroxidase 2 light chain): (dauer larva Ce, in situ reporter) PMID:30695063; (newly molted young adult hermaphrodite Ce, in situ reporter) PMID:30695063
- inx-5 (Innexin-5): (Nematoda Life Stage, in situ reporter) PMID:12064609
- F27D4.4: (Nematoda Life Stage, in situ reporter) PMID:17244357
- mir-71 (ncRNA): (Nematoda Life Stage, in situ reporter) PMID:26430702; (Nematoda Life Stage, in situ reporter) PMID:22482727; 1 more
- alh-7: (Nematoda Life Stage, in situ reporter) PMID:15338614
- abce-1: (Nematoda Life Stage, in situ reporter) PMID:15351708; (Nematoda Life Stage, in situ reporter) PMID:15338614
- nas-9: (Nematoda Life Stage, in situ reporter) PMID:15338614
- lgg-2: (Nematoda Life Stage, in situ reporter) PMID:20523114
- pmpl-1: (larva Ce, in situ reporter) PMID:20226563; (adult Ce, in situ reporter) PMID:20226563
- nhr-23 (Nuclear hormone receptor family member nhr-23): (L2 larva Ce, in situ reporter) PMID:22901814; (Nematoda Life Stage, in situ reporter) PMID:23586691
- srxa-1 (G_PROTEIN_RECEP_F1_2 domain-containing protein): (Nematoda Life Stage, in situ reporter) PMID:15338614
- set-1: (Nematoda Life Stage, RNA in situ) PMID:29702639; (Nematoda Life Stage, in situ reporter) PMID:12119097; 1 more
- tfg-1: (Nematoda Life Stage, immunohistochemistry) PMID:21478858
- F53E4.1: (Nematoda Life Stage, in situ reporter) PMID:15338614
- syx-2: (Nematoda Life Stage, in situ reporter) PMID:32668210
- oatr-1 (putative ornithine aminotransferase, mitochondrial): (Nematoda Life Stage, in situ reporter) PMID:15338614
- klp-15: (Nematoda Life Stage, RNA in situ) PMID:10722848
- acs-13 (Long-chain-fatty-acid--CoA ligase): (Nematoda Life Stage, in situ reporter) PMID:15338614; (Nematoda Life Stage, in situ reporter) PMID:31769755
- ZC123.1: (Nematoda Life Stage, in situ reporter) PMID:11997343
- ndua-5: (Nematoda Life Stage, in situ reporter) PMID:15338614
- mir-80: (Nematoda Life Stage, in situ reporter) PMID:24009527
- rig-1: (Nematoda Life Stage, in situ reporter) PMID:19341471
- ttc-36: (Nematoda Life Stage, in situ reporter) PMID:15338614
- ucr-2.2 (Peptidase M16 N-terminal domain-containing protein): (Nematoda Life Stage, in situ reporter) PMID:15338614
- pitr-3: (Nematoda Life Stage, in situ reporter) PMID:15338614
- ZK795.3: (Nematoda Life Stage, in situ reporter) PMID:15877817
- sup-7 (tRNA-Trp): (L4 larva Ce, in situ reporter) PMID:27560950; (adult Ce, in situ reporter) PMID:27560950
- F29B9.8: (adult Ce, in situ reporter) PMID:20226563; (larva Ce, in situ reporter) PMID:20226563
- bed-3: (Nematoda Life Stage, in situ reporter) PMID:26234645
- ccdc-55: (Nematoda Life Stage, in situ reporter) PMID:22285439
- mir-34: (Nematoda Life Stage, in situ reporter) PMID:27905558
- C29G2.2: (Nematoda Life Stage, in situ reporter) PMID:15338614
- larp-1: (Nematoda Life Stage, in situ reporter) PMID:15338614
- vps-52: (Nematoda Life Stage, in situ reporter) PMID:15338614
- nhr-64: (Nematoda Life Stage, in situ reporter) PMID:14738886
- lsy-2: (larva Ce, in situ reporter) PMID:22901814
- str-168: (Nematoda Life Stage, in situ reporter) PMID:15338614
- F47B7.2: (Nematoda Life Stage, in situ reporter) PMID:15338614
- dhp-1: (Nematoda Life Stage, in situ reporter) PMID:11167013
- rict-1 (RICTOR_N domain-containing protein;Rapamycin-insensitive companion of mTOR domain-containing protein): (Nematoda Life Stage, in situ reporter) PMID:19260765
- dapk-1 (Death-associated protein kinase dapk-1;non-specific serine/threonine protein kinase): (Nematoda Life Stage, in situ reporter) PMID:15338614
- nex-1: (Nematoda Life Stage, in situ reporter) PMID:10341209
- snf-12 (Sodium-dependent transporter snf-12): (Nematoda Life Stage, in situ reporter) PMID:21575913
- ipla-1: (Nematoda Life Stage, immunohistochemistry) PMID:18497747; (Nematoda Life Stage, in situ reporter) PMID:15338614
- dpy-11: (Nematoda Life Stage, in situ reporter) PMID:11874914; (Nematoda Life Stage, in situ reporter) PMID:28179109; 1 more
- bcat-1 (Branched-chain-amino-acid aminotransferase, cytosolic): (Nematoda Life Stage, in situ reporter) PMID:21611156; (Nematoda Life Stage, in situ reporter) PMID:15338614
- lron-11: (Nematoda Life Stage, in situ reporter) PMID:22138642
- lin-29: (adult Ce, immunohistochemistry) PMID:27401555; (Nematoda Life Stage, in situ reporter) PMID:32223899
- T09B4.8: (Nematoda Life Stage, in situ reporter) PMID:15338614
- ppk-3: (Nematoda Life Stage, in situ reporter) PMID:17612406
- wsp-1: (Nematoda Life Stage, immunohistochemistry) PMID:12640035
- K08B12.1: (Nematoda Life Stage, in situ reporter) PMID:19543383
- R53.5 (Peroxiredoxin-like 2A): (Nematoda Life Stage, in situ reporter) PMID:17244357
- sma-5: (Nematoda Life Stage, in situ reporter) PMID:15944183
- atgl-1: (Nematoda Life Stage, in situ reporter) PMID:15338614
- smf-1: (Nematoda Life Stage, in situ reporter) PMID:19785996
- nstp-2: (Nematoda Life Stage, in situ reporter) PMID:15338614
- dig-1 (Mesocentin): (Nematoda Life Stage, in situ reporter) PMID:16887823
- mce-1: (Nematoda Life Stage, in situ reporter) PMID:15752362
- F46C5.6: (Nematoda Life Stage, in situ reporter) PMID:11997343
- hsp-60: (Nematoda Life Stage, in situ reporter) PMID:28283579
- hphd-1: (Nematoda Life Stage, in situ reporter) PMID:15338614
- rbm-26: (Nematoda Life Stage, in situ reporter) PMID:15338614; (Nematoda Life Stage, in situ reporter) PMID:17712020
- aqp-2: (Nematoda Life Stage, in situ reporter) PMID:17229810
- metr-1: (Nematoda Life Stage, in situ reporter) PMID:15338614
- cnp-3: (Nematoda Life Stage, in situ reporter) PMID:18460897
- fubl-1: (Nematoda Life Stage, in situ reporter) PMID:15338614
- npp-1: (Nematoda Life Stage, in situ reporter) PMID:11997343
- ctbp-1: (larva Ce, in situ reporter) PMID:25456848; (adult Ce, in situ reporter) PMID:25456848; 1 more
- set-26: (Nematoda Life Stage, RNA in situ) PMID:29702639
- eva-1: (Nematoda Life Stage, in situ reporter) PMID:17901337; (Nematoda Life Stage, in situ reporter) PMID:21611156
- his-44: (Nematoda Life Stage, in situ reporter) PMID:15338614
- agmo-1: (Nematoda Life Stage, in situ reporter) PMID:25808955
- irx-1: (Nematoda Life Stage, in situ reporter) PMID:17244357; (Nematoda Life Stage, in situ reporter) PMID:22031882
- mir-56: (Nematoda Life Stage, in situ reporter) PMID:20421599
- rpl-31: (Nematoda Life Stage, in situ reporter) PMID:15338614
- unc-108: (Nematoda Life Stage, in situ reporter) PMID:18256195; (Nematoda Life Stage, in situ reporter) PMID:15338614; 2 more
- arf-1: (Nematoda Life Stage, in situ reporter) PMID:38551495; (Nematoda Life Stage, in situ reporter) PMID:15338614
- ufd-2: (Nematoda Life Stage, in situ reporter) PMID:15294159
- kgb-1: (all stages Ce, in situ reporter) PMID:30291110; (Nematoda Life Stage, in situ reporter) PMID:30401765
- age-1: (Nematoda Life Stage, in situ reporter) PMID:22701676
- pxd-1: (Nematoda Life Stage, in situ reporter) PMID:15338614
- ugt-58: (Nematoda Life Stage, in situ reporter) PMID:15338614
- pmp-5: (Nematoda Life Stage, in situ reporter) PMID:15338614
- sup-17: (all stages Ce, expression assay) PMID:28068334
- gpdh-1: (Nematoda Life Stage, in situ reporter) PMID:16880390
- sacy-1: (Nematoda Life Stage, in situ reporter) PMID:27153157
- met-1: (Nematoda Life Stage, RNA in situ) PMID:29702639
- magu-2: (all stages Ce, in situ reporter) PMID:32366143
- acdh-1: (Nematoda Life Stage, in situ reporter) PMID:26430702
- rfip-1: (Nematoda Life Stage, in situ reporter) PMID:26539892
- tbc-2: (Nematoda Life Stage, in situ reporter) PMID:19542357
- eif-2A: (Nematoda Life Stage, in situ reporter) PMID:15338614
- cpl-1: (Nematoda Life Stage, immunohistochemistry) PMID:11707440; (Nematoda Life Stage, in situ reporter) PMID:15338614; 2 more
- mes-2: (Nematoda Life Stage, RNA in situ) PMID:29702639
- noah-2: (Nematoda Life Stage, in situ reporter) PMID:28526752
- srh-15: (Nematoda Life Stage, in situ reporter) PMID:15338614
- his-64: (Nematoda Life Stage, in situ reporter) PMID:15338614
- vha-3: (Nematoda Life Stage, in situ reporter) PMID:9712884
- pdk-1: (Nematoda Life Stage, in situ reporter) PMID:10364160; (Nematoda Life Stage, in situ reporter) PMID:26842781
- asm-1: (Nematoda Life Stage, in situ reporter) PMID:15338614
- Y48C3A.1: (Nematoda Life Stage, in situ reporter) PMID:15338614
- daf-9: (Nematoda Life Stage, in situ reporter) PMID:15084462; (Nematoda Life Stage, in situ reporter) PMID:18854588; 2 more
- daf-31: (Nematoda Life Stage, in situ reporter) PMID:15338614
- tax-2: (Nematoda Life Stage, in situ reporter) PMID:15338614
- pign-1: (Nematoda Life Stage, in situ reporter) PMID:27980068
- T14B1.1: (Nematoda Life Stage, RNA in situ) PMID:7581456
- F52D10.2: (Nematoda Life Stage, in situ reporter) PMID:15338614
- hmr-1: (Nematoda Life Stage, in situ reporter) PMID:25850673
- pod-2: (Nematoda Life Stage, expression assay) PMID:32735213; (Nematoda Life Stage, in situ reporter) PMID:15338614; 1 more
- odr-8: (Nematoda Life Stage, in situ reporter) PMID:15338614
- akir-1 (Akirin): (Nematoda Life Stage, in situ reporter) PMID:15338614
- hrg-13: (Nematoda Life Stage, in situ reporter) PMID:15338614
- daf-4 (Cell surface receptor daf-4;Serine/threonine-protein kinase receptor;receptor protein serine/threonine kinase): (Nematoda Life Stage, in situ reporter) PMID:10887089; (Nematoda Life Stage, expression assay) PMID:31988138
- lin-4: (Nematoda Life Stage, in situ reporter) PMID:22692424
- smo-1: (Nematoda Life Stage, in situ reporter) PMID:15466489; (Nematoda Life Stage, in situ reporter) PMID:15338614
- lon-3: (Nematoda Life Stage, in situ reporter) PMID:12524338
- eps-8: (Nematoda Life Stage, in situ reporter) PMID:18833327; (Nematoda Life Stage, in situ reporter) PMID:15338614
- pmt-1: (Nematoda Life Stage, in situ reporter) PMID:21389045
- mir-54: (Nematoda Life Stage, in situ reporter) PMID:20421599
- pad-1: (Nematoda Life Stage, in situ reporter) PMID:15338614
- nas-11: (Nematoda Life Stage, in situ reporter) PMID:15338614
- sqv-4: (Nematoda Life Stage, in situ reporter) PMID:12391315
- cln-3.1: (Nematoda Life Stage, in situ reporter) PMID:16435200
- vps-45: (Nematoda Life Stage, in situ reporter) PMID:17235359
- mec-5: (Nematoda Life Stage, in situ reporter) PMID:8562083
- F33H2.3: (Nematoda Life Stage, in situ reporter) PMID:15338614
- exc-7: (newly molted young adult hermaphrodite Ce, expression assay) PMID:32550450
- tlk-1: (Nematoda Life Stage, in situ reporter) PMID:30635266; (Nematoda Life Stage, in situ reporter) PMID:15338614
- unc-16: (Nematoda Life Stage, in situ reporter) PMID:11738026
- ubql-1 (Ubiquilin): (Nematoda Life Stage, in situ reporter) PMID:15338614
- dis-3: (Nematoda Life Stage, in situ reporter) PMID:15338614
- lin-46: (Nematoda Life Stage, in situ reporter) PMID:15073154
- nekl-2: (Nematoda Life Stage, in situ reporter) PMID:25523392; (adult Ce, expression assay) PMID:27799278; 2 more
- vig-1: (Nematoda Life Stage, in situ reporter) PMID:15338614; (Nematoda Life Stage, in situ reporter) PMID:18806471
- apm-1: (Nematoda Life Stage, in situ reporter) PMID:20980383; (Nematoda Life Stage, in situ reporter) PMID:15338614
- cyk-3: (Nematoda Life Stage, immunohistochemistry) PMID:11683918
- dab-1: (Nematoda Life Stage, in situ reporter) PMID:14630941
- gbas-1: (Nematoda Life Stage, in situ reporter) PMID:18629017
- dpy-18: (2-fold embryo Ce, in situ reporter) PMID:25471573; (larva Ce, in situ reporter) PMID:25471573; 7 more
- fmo-4: (Nematoda Life Stage, in situ reporter) PMID:15338614; (Nematoda Life Stage, in situ reporter) PMID:15716098; 1 more
- F16A11.1: (Nematoda Life Stage, in situ reporter) PMID:15338614
- cwn-2: (Nematoda Life Stage, in situ reporter) PMID:22022276
- mafr-1 (Repressor of RNA polymerase III transcription MAF1): (Nematoda Life Stage, in situ reporter) PMID:25497095
- frk-1: (Nematoda Life Stage, in situ reporter) PMID:26358719
- H27A22.1: (Nematoda Life Stage, in situ reporter) PMID:15338614
- set-12: (Nematoda Life Stage, RNA in situ) PMID:29702639
- ckb-2: (Nematoda Life Stage, in situ reporter) PMID:15338614; (Nematoda Life Stage, in situ reporter) PMID:18458060
- ptc-3: (Nematoda Life Stage, in situ reporter) PMID:21215260
- lmbr-1: (Nematoda Life Stage, in situ reporter) PMID:15338614
- ZK643.2: (Nematoda Life Stage, in situ reporter) PMID:7581455
- pgp-12: (Nematoda Life Stage, in situ reporter) PMID:15338614
- ell-1: (Nematoda Life Stage, in situ reporter) PMID:21880729
- nhx-5: (Nematoda Life Stage, in situ reporter) PMID:27435670
- F16B4.4: (larva Ce, in situ reporter) PMID:20226563; (adult Ce, in situ reporter) PMID:20226563
- grl-7: (Nematoda Life Stage, in situ reporter) PMID:31615656; (Nematoda Life Stage, in situ reporter) PMID:15338614; 1 more
- acs-4: (larva Ce, in situ reporter) PMID:26121959; (adult Ce, in situ reporter) PMID:26121959
- vhp-1: (Nematoda Life Stage, in situ reporter) PMID:15116070
- mdl-1: (Nematoda Life Stage, in situ reporter) PMID:9764821; (Nematoda Life Stage, in situ reporter) PMID:26430702; 1 more
- sel-11: (Nematoda Life Stage, in situ reporter) PMID:36924492
- ssup-72: (Nematoda Life Stage, in situ reporter) PMID:26588990
- col-19: (Nematoda Life Stage, in situ reporter) PMID:33524011; (Nematoda Life Stage, in situ reporter) PMID:9649524
- mir-52: (Nematoda Life Stage, in situ reporter) PMID:20421599
- tmem-131: (Nematoda Life Stage, in situ reporter) PMID:32095531
- vha-16 (V-type proton ATPase subunit): (Nematoda Life Stage, in situ reporter) PMID:15338614
- skn-1: (Nematoda Life Stage, in situ reporter) PMID:12869585
- tbc-10: (Nematoda Life Stage, in situ reporter) PMID:15338614
- pgph-3: (Nematoda Life Stage, in situ reporter) PMID:15338614
- atp-1: (Nematoda Life Stage, in situ reporter) PMID:15338614
- best-24: (Nematoda Life Stage, in situ reporter) PMID:15338614
- gldc-1: (Nematoda Life Stage, in situ reporter) PMID:15338614
- lin-28: (Nematoda Life Stage, in situ reporter) PMID:9054503; (Nematoda Life Stage, in situ reporter) PMID:30745431
- ife-4 (Eukaryotic translation initiation factor 4E-4): (Nematoda Life Stage, in situ reporter) PMID:15338614
- tat-3: (Nematoda Life Stage, in situ reporter) PMID:18072588; (Nematoda Life Stage, in situ reporter) PMID:18831765
- vrk-1: (adult Ce, in situ reporter) PMID:32937443; (Nematoda Life Stage, in situ reporter) PMID:19679119; 2 more
- rnf-121 (E3 ubiquitin ligase rnf-121): (Nematoda Life Stage, in situ reporter) PMID:20357004
- vps-18: (Nematoda Life Stage, in situ reporter) PMID:18923146
- tag-335: (Nematoda Life Stage, in situ reporter) PMID:15338614
- ttr-3: (Nematoda Life Stage, in situ reporter) PMID:26048561
- C06C3.4 (uncharacterized protein): (Nematoda Life Stage, in situ reporter) PMID:16480708
- rps-27: (Nematoda Life Stage, in situ reporter) PMID:15338614
- git-1: (Nematoda Life Stage, in situ reporter) PMID:15338614
- rpl-12: (Nematoda Life Stage, in situ reporter) PMID:15338614
- grh-1: (Nematoda Life Stage, in situ reporter) PMID:15338614
- pef-1: (Nematoda Life Stage, in situ reporter) PMID:11312268
- hsp-16.2: (Nematoda Life Stage, in situ reporter) PMID:1550963
- ttc-7: (Nematoda Life Stage, in situ reporter) PMID:15338614
- ztf-16: (Nematoda Life Stage, in situ reporter) PMID:22298710; (Nematoda Life Stage, in situ reporter) PMID:20026024
- dmd-7: (Nematoda Life Stage, in situ reporter) PMID:17244357
- itr-1: (Nematoda Life Stage, immunohistochemistry) PMID:15498499
- mig-13: (Nematoda Life Stage, in situ reporter) PMID:17612406
- lmtr-2: (Nematoda Life Stage, in situ reporter) PMID:15338614
- egli-1: (Nematoda Life Stage, in situ reporter) PMID:15533247; (Nematoda Life Stage, in situ reporter) PMID:15338614
- daf-5: (Nematoda Life Stage, in situ reporter) PMID:14681186
- syf-3: (Nematoda Life Stage, in situ reporter) PMID:15338614
- unc-52: (Nematoda Life Stage, in situ reporter) PMID:15338614
- srz-13: (Nematoda Life Stage, in situ reporter) PMID:15338614
- nhr-185: (Nematoda Life Stage, in situ reporter) PMID:15338614
- F49E2.5: (Nematoda Life Stage, RNA in situ) PMID:7581456
- hsf-1: (Nematoda Life Stage, in situ reporter) PMID:22265419
- imph-1: (Nematoda Life Stage, in situ reporter) PMID:15338614
- col-92: (Nematoda Life Stage, in situ reporter) PMID:23918784
- spin-1: (Nematoda Life Stage, in situ reporter) PMID:15338614
- xbx-6: (Nematoda Life Stage, in situ reporter) PMID:15533247; (Nematoda Life Stage, in situ reporter) PMID:15338614
- egl-17: (Nematoda Life Stage, in situ reporter) PMID:9463355
- scav-3: (all stages Ce, in situ reporter) PMID:27810910
- cah-4 (Alpha-carbonic anhydrase domain-containing protein): (Nematoda Life Stage, in situ reporter) PMID:21435556; (Nematoda Life Stage, in situ reporter) PMID:22245567
- rps-14: (Nematoda Life Stage, in situ reporter) PMID:15338614
- F55H12.4: (Nematoda Life Stage, RNA in situ) PMID:18636113; (Nematoda Life Stage, in situ reporter) PMID:19543383
- cog-1: (L4 larva Ce, in situ reporter) PMID:30745431; (adult Ce, in situ reporter) PMID:30745431
- ddo-3: (adult Ce, in situ reporter) PMID:30387556; (Nematoda Life Stage, in situ reporter) PMID:30387556; 2 more
- rol-6: (Nematoda Life Stage, in situ reporter) PMID:16254074; (Nematoda Life Stage, expression assay) PMID:37129010
- Y43C5A.3: (Nematoda Life Stage, in situ reporter) PMID:26048561
- clp-7: (Nematoda Life Stage, in situ reporter) PMID:22479198
- cpsf-2: (Nematoda Life Stage, in situ reporter) PMID:15338614
- ard-1: (Nematoda Life Stage, in situ reporter) PMID:18522834; (Nematoda Life Stage, in situ reporter) PMID:18515547
- attf-4: (Nematoda Life Stage, in situ reporter) PMID:23586691
- Y47G6A.7: (Nematoda Life Stage, in situ reporter) PMID:15338614
- cyp-36A1: (Nematoda Life Stage, in situ reporter) PMID:30010540

Identifier: WBbt:0005733
Parent terms: is a Tissue; part of epithelial system
Child terms with annotated genes: anterior hypodermis (102); rectal epithelium (213); hook hypodermis (3); tail hypodermis (114); hypodermal cell (798)
